Organism: Homo sapiens
Source: Harmonizome dataset GlyGen Glycosylated Proteins
Set type: glycan
Association: protein-ligand (chemical) associations curated from protein association studies
Measurement: association by literature curation

Genes (72):
SORT1, POSTN, UGGT1, HSPG2, F11R, PIGR, PLBD1, APMAP, IGHM, LGALS3BP, COL14A1, CSN1S1, EPO, CNTN4, EMC1, F3, F12, BGN, NID2, PPP6R3, CLU, PPT1, ITIH4, LUM, FBLN2,
FGB, SERPINA1, JCHAIN, PTGFRN, SERPINH1, IGHG1, CALU, PSAP, AHSG, C4B, APOH, SERPINA6, A2M, PTGDS, KLK3, LTF, ACE2, AFP, COL12A1, TIMP1, ANGPTL4, CD59, RCAN1, ITGA5, LAMP2,
THBS1, PTPRZ1, IGF2R, SERPING1, STC2, IGHG4, LAMP1, OLFML3, AZGP1, FN1, DSC2, ASPN, IGHG2, C4A, MMP9, PIP, DCN, IGHA2, CLPTM1L, HPX, IGHG3, COL6A2

Set: G14994KB
Link: https://glygen.org/glycan/G14994KB
